Organism: Homo sapiens
Source: Harmonizome dataset GeneRIF Biological Term Annotations
Set type: biological term
Association: gene-biological term associations from literature-supported statements describing functions of genes
Measurement: association by literature curation

Genes (418):
ABCA1, ABCB1, ABCC1, ABCC2, ABCC3, ABL1, ADA, ADAM17, ADIPOQ, ADIPOR1, ADIPOR2, ADM, ADORA1, ADORA2A, ADORA3, ADRB2, AGER, AGT, AHR, AHRR, AIF1, AIMP1, ALCAM, ALOX5, ANGPT1,
APOBEC3B, APOBEC3G, APP, ARL4D, ARRB1, ARSB, ART4, BACE1, BAD, BAX, BCAM, BCL2, BDKRB1, BDKRB2, C5, CAMP, CASP1, CASP3, CASP5, CAST, CAT, CBX3, CCL15, CCL2, CCL20,
CCL5, CCR2, CCR5, CCR6, CCS, CD14, CD163, CD1D, CD226, CD247, CD27, CD274, CD34, CD36, CD38, CD3D, CD3E, CD3G, CD4, CD40, CD44, CD6, CD72, CD80, CD86,
CDH1, CDH5, CDKN1B, CDKN2A, CFLAR, CHRNA7, CHRNE, CLDN6, CLEC7A, CNR1, CNR2, CRP, CSF1, CSNK2B, CTLA4, CX3CL1, CX3CR1, CXCL10, CXCL13, CXCL8, CXCR1, CXCR3, CXCR4, CYP19A1, DCT,
DEFB4A, DLK1, DNAJB1, DNMT3A, DNMT3AP1, DNMT3B, DPP4, DPYD, EGFR, EIF2AK2, ENG, ERCC2, ESR1, ESR2, F11R, F3, FADD, FANCA, FANCC, FAS, FASLG, FCAR, FCGR2A, FCGR3B, FGF2,
FLI1, FOXP3, FPR2, FXN, GABRA1, GABRB3, GADD45G, GAPDH, GATA3, GATA4, GCH1, GDF15, GDNF, GFI1, GHRH, GHRL, GLO1, GNAS, GNLY, GRN, GUCY1B1, HAGH, HAMP, HDAC3, HGF,
HIF1A, HLA-A, HLA-B, HLA-DQB1, HLA-DRB5, HMGB1, HMGN2, HMOX1, HNRNPA1, HNRNPA2B1, HSD11B1, HSP90B1, HSPA1A, HSPA4, HSPA5, HSPB2, HSPB8, HTR1A, HTR2A, ICAM1, ICOS, IFNA1, IFNG, IFNL1, IFNL3,
IGF1, IL10, IL11, IL12A, IL12B, IL13, IL15RA, IL17A, IL17D, IL18, IL1B, IL1R1, IL2, IL20, IL21, IL22, IL23A, IL27, IL2RA, IL31, IL32, IL4, IL4I1, IL4R, IL6,
IL6R, IL6ST, IMPDH1, IMPDH2, INS, IRAK1, IRF5, ITGA1, ITGA2, ITGA4, ITGAE, ITGAM, ITGB1, ITGB7, JAK2, JUN, KCNIP3, KITLG, KLRC1, KLRD1, KLRG1, KMT2A, KRAS, KRT7, LDLR,
LEP, LEPR, LGALS1, LGALS3, LILRB1, LTC4S, MAGEC1, MAP2K3, MAP2K4, MAPK1, MAPK14, MAPK3, MAPK8, MBL2, MCHR1, MET, MGMT, MICA, MICB, MIF, MIR132, MIR146A, MIR155, MIR16-1, MIR181A1,
MIR21, MIR223, MIR34A, MIR93, MMP1, MMP2, MMP3, MMP9, MSH2, MUC1, MX1, MYOCD, NAIP, NAPSA, NAPSB, NCF1C, NCR1, NCR2, NCR3, NFATC1, NFE2L2, NFKB1, NGFR, NHERF1, NKX2-5,
NLRP3, NOD2, NOS1, NOS2, NOS3, NOTCH2, NR1H3, NR1I2, NR3C1, NR3C2, NR4A3, NRP1, NRTN, NTF3, OAS2, OASL, OLR1, OSCAR, P2RX7, PAK1, PARP1, PCLAF, PDCD1, PELO, PERP,
PIK3CG, PIN1, PLA2G2A, PLA2G7, PNOC, POU5F1, PPARG, PRKACA, PRL, PRNP, PRTN3, PTGES, PTGS1, PTGS2, PTN, PTPN6, PXN, QPCT, RAC1, RAG1, RAG2, RELA, RETN, RGS1, RIPK1,
RLN2, RORC, RUMY1, RUNX1, RUNX2, RXRB, S100A4, S100A8, S100A9, SAA@, SCGN, SELE, SELP, SELPLG, SEMA4D, SERPINB9, SERPINE1, SHC1, SIRT1, SLAMF1, SLC29A1, SLC40A1, SLC6A6, SNCA, SOCS1,
SOCS3, SOD1, SOD2, SP1, SP3, SPP1, SRD5A1, SRD5A2, STAT1, STAT3, TBX21, TERT, TGFB1, TGFB3, TH, THRA, TIMD4, TIMP1, TIMP2, TLR1, TLR2, TLR4, TLR6, TLR7, TLR8,
TLR9, TMPRSS2, TNF, TNFAIP3, TNFRSF1A, TNFRSF6B, TNFSF10, TNFSF11, TNFSF12, TNFSF13, TNFSF13B, TNFSF15, TNFSF9, TOP2A, TPSAB1, TRADD, TRAF1, TRAF6, TRDV2, TREM1, TREM2, TRGV9, TRIM22, TRPV1, TRPV2,
TSHB, TXN, UMOD, VASH1, VASH2, VASP, VAV1, VCAM1, VEGFA, VIM, VIPR1, WNT3A, XDH, XPO4, XRCC1, YBX1, ZFP36, ZNF175

Gene set: mononuclear
